Organism: Homo sapiens
Source: Alliance of Genome Resources disease annotations
Evidence codes: IAGP association of genotype and phenotype; IEA electronic annotation; IMP mutant phenotype

Associated genes (4):
- CNGB3 (cyclic nucleotide gated channel subunit beta 3): implicated, IAGP PMID:17265047; IMP PMID:21576125
- GNAT2 (G protein subunit alpha transducin 2): implicated via orthology, IEA based on Gnat2 (Mmu), gnat2 (Dre)
- PDE6C (phosphodiesterase 6C): implicated via orthology, IEA based on Pde6c (Mmu)
- CNGA3 (cyclic nucleotide gated channel subunit alpha 3): implicated, IAGP PMID:18521937

Further genes annotated to more specific terms (6):
ATF6 OPN1LW OPN1MW OPN1MW2 OPN1MW3 PDE6H

Disease: achromatopsia
A color blindness that is characterized by a congenital cone color vision disorder, the inability to perceive color and to achieve satisfactory visual acuity at high light levels has material basis in autosomal recessive inheritance.
Identifier: DOID:13911
Synonyms: ACHM; monochromatism
Parent terms: is a color blindness
Child terms with annotated genes: blue cone monochromacy (4); achromatopsia 6 (1); achromatopsia 2 (1); achromatopsia 3 (1); achromatopsia 7 (1); achromatopsia 4 (1)
